# TE-9

Organism: Homo sapiens
Source: Enrichr library DepMap WG CRISPR Screens Sanger CellLines 2019
Set type: genes whose CRISPR knockout reduces the fitness of a cancer cell line
Resource: https://depmap.org/

Genes (272):
PAXBP1, HYOU1, CIT, MCPH1, MYL12A, LSM14A, MCTS1, RIC1, RBM10, PCM1, MAGED4, EXOC4, RALGAPA1, LYPLA1, UBA3, FCGR1A, SKA3, MPRIP, H2AC12, POLR1E, PA2G4, DEFB129, TFDP1, ENPP3, CNOT1,
PPP2CA, KRTAP4-7, PRKRA, MRPL50, ANLN, PLAC9, RAB6A, CENATAC, RAP1B, SRSF6, MRPL43, BDP1, LGALS9, RNF123, HUWE1, UGT1A7, SLC25A38, BUD13, CFL1, PIGY, KCNJ9, CKAP2, TRAIP, ANGPTL5, KIFBP,
DDX51, DDX55, PCK2, PDCD6IP, CAB39, ZNF236, PROS1, SNAP23, COG3, CCDC174, PPP2R5C, RIPK3, TRAM1L1, RANBP2, BIRC6, CEP192, TM2D2, POU5F1, MTPAP, ABRAXAS1, SEC61B, MAD2L1BP, EDDM3B, NDUFB7, CSDE1,
AP1S2, BTBD6, KRTAP4-8, NUP35, MRPS11, CMC1, ROMO1, YARS2, SFSWAP, TRA2B, MIS18BP1, PLA2G10, RCN1, ATP5MC2, RBM28, VPS37A, ACTR1A, CDCA5, UBA6, ACIN1, ADAR, OIP5, KMT2B, AK4, ODF1,
PRDX3, IPO7, CAND1, COX20, FAM91A1, H2AX, H3C15, QRSL1, BLOC1S6, RGPD2, POLR2M, MRPL17, ST3GAL1, ACTB, ZC3H18, HIGD2A, YWHAE, PAF1, H3C4, ATP5MC1, METTL17, NOP2, RPE65, POTEG, DRD5,
NFE2L3, KRTAP5-3, FIS1, DPCD, ACACA, PRPF39, KIF20A, UQCRH, THOC6, COIL, RALBP1, RAB1A, ZNF143, MRPL23, DSTN, DDX3X, GTF2H4, ACO2, DNAJA1, ATP6AP1L, TRIM49, CCNB1IP1, PFDN5, NAE1, SUGT1,
KANSL1, FADD, SCAF1, MRPL57, EIF1AY, BORA, CHCHD5, CHCHD3, TRAPPC4, USP36, USP7, NRBF2, H2AZ1, GAPDH, KPNA4, HMGB3, ZNF285, WBP1, TDP2, CHURC1, ZNF593, CSTF1, NDUFC2, KRTAP19-6, NACA,
PRP4K, ING3, SVBP, MRPL10, PPIE, TACC3, MIS18A, RTEL1, AGAP6, SCG5, MRPL38, EIF4G2, PYURF, UBC, BNIP3, KIAA1143, CUL1, ZNF705D, MRPS5, SYT15, ZC3H13, SCGB1C1, CNOT2, WNK1, AMY1B,
PFDN1, VTI1B, CCDC51, DCAF6, NAA25, PIGC, H2AC18, VCX2, H2BC21, ZRSR2, CHCHD1, SMS, ISCA1, COXFA4, TBC1D10C, NOP53, GMNN, ATP5PB, CDK12, TBL1XR1, NDUFAF4, MOS, HOXB9, ZNF382, SRP72,
CXADR, TRIM37, NOC4L, GFPT1, KDM2A, RFC1, PTMA, CEP55, DDX11, MT1B, MRPL45, UTP23, JUNB, RBM18, NDUFAB1, SCARF1, RHOA, CRIPTO, ABHD17A, PSMG1, HLA-A, ZNF559, DEFB118, ARTN, KRTAP12-4,
VDAC2, CEP290, PSMC5, EXOC2, CCNYL1, AK2, OSBP, UBE2S, ZMAT2, SLC3A2, RPL26L1, SLC39A10, HPCAL1, ALG10, CASTOR3P, TIMCC, EXOC1, H2BC18, TUBG2, PARL, NISCH, SART1
